Organism: Homo sapiens
Source: Harmonizome dataset PFOCR Pathway Figure Associations 2023
Set type: pathway

Genes (10):
BAD, ERF, FOS, MYC, PTEN, SMAD2, SMAD3, SMAD4, SMAD6, SMAD7

Gene set: PMC3062054__F2
Roles for Growth Factors in Cancer Progression (Pathway Figure Optical Character Recognition, )
Study: PMC3062054
Link: https://pfocr.wikipathways.org/figures/PMC3062054__F2.html
